cellular response to hormone stimulus
Mus musculus, miEAA, miRPathDB GO Biological process mature

microRNAs (12):
mmu-miR-135a-5p, mmu-miR-135b-5p, mmu-miR-151-3p, mmu-miR-1a-3p, mmu-miR-206-3p, mmu-miR-23b-3p, mmu-miR-378b, mmu-miR-463-3p, mmu-miR-503-5p, mmu-miR-532-5p, mmu-miR-582-5p, mmu-miR-677-5p
